# AGGCCAU

Organism: Mus musculus
Source: miEAA, miRBase Seed family mature

microRNAs (1):
mmu-miR-15a-3p
